# L-dopa decarboxylase activity

Organism: Macaca mulatta
Source: Gene Ontology annotations
Aspect: molecular function
Evidence codes: IEA electronic annotation

Catalysis of the reaction: L-dopa + H+ = CO2 + dopamine.

Genes annotated directly (1):
- DDC (dopa decarboxylase): enables, IEA

Identifier: GO:0036468
Synonyms: 4-dihydroxyl-L-phenylalanine decarboxylase activity; DDC activity
Parent terms: is a aromatic-L-amino-acid decarboxylase activity
